Abnormality of the tongue muscle
Homo sapiens, Human Phenotype Ontology gene annotations

Identifier: HP:0040173
Synonyms: Abnormality of lingual muscle
Parent terms: is a Abnormal tongue morphology; is a Abnormal axial muscle morphology

Genes with this phenotype in their diseases (5):
- FKRP (fukutin related protein): Congenital muscular dystrophy with intellectual disability (ORPHA:370968, occasional)
- POMT2 (protein O-mannosyltransferase 2): Congenital muscular dystrophy with intellectual disability (ORPHA:370968, occasional)
- POMT1 (protein O-mannosyltransferase 1): Congenital muscular dystrophy with intellectual disability (ORPHA:370968, occasional)
- LARGE1 (LARGE xylosyl- and glucuronyltransferase 1): Congenital muscular dystrophy with intellectual disability (ORPHA:370968, occasional)
- GMPPB (GDP-mannose pyrophosphorylase B): Congenital muscular dystrophy with intellectual disability (ORPHA:370968, occasional)
